# glial cell projection elongation

Organism: Homo sapiens
Source: Gene Ontology annotations
Aspect: biological process
Evidence codes: IBA biological aspect of ancestor; IEA electronic annotation; ISS sequence or structural similarity

The process of creating an elongation or projection from a glial cell.

Genes annotated directly (3):
- ANO1 (anoctamin 1): involved in, ISS; IEA
- CSPG5 (chondroitin sulfate proteoglycan 5): involved in, ISS; IBA
- MDK (midkine): involved in, ISS; IEA

Identifier: GO:0106091
Parent terms: is a cell projection morphogenesis; part of glial cell development
